ZFP57 human tf ARCHS4 coexpression
Homo sapiens, Enrichr library ARCHS4 TFs Coexp

Set type: genes whose expression correlates most with the named gene across public RNA-seq samples
Resource: http://amp.pharm.mssm.edu/archs4

Genes (299):
RPA1, HOXA9, C16orf54, P2RX1, OLFML2B, GTF3A, CH507-9B2.2, STAG3L3, MRPL16, ALPG, LYL1, EXOSC5, RP11-190G13.4, CTC-435M10.3, RP11-432N13.2, SCAND1, MLLT10P1, NLRP7, ATF7IP2, BATF, KRTAP12-2, STAT5A, BIVM, UBE2D4, AC091492.2,
TALDO1, CDK6, CEP70, SGF29, NR2C1, CTC-232P5.4, ZNF563, FRRS1, MYCT1, MED12L, TPST2, NANOG, DCAF4, PRR13, FGF4, ARHGDIB, TJP2, LKAAEAR1, DEFB122, PCDHGA10, RP11-775J23.2, TMEM160, LMO2, RNF220, RTN3P1,
RPL5P35, RP11-212D19.5, COPE, KRT17P1, PIGH, EEF1GP3, AC009977.1, CCDC32, POGLUT1, GAB3, PDK3, RP1-95L4.4, NHP2, FAM30C, BNIP3P10, CARS2, FAM30B, PDLIM1, MPIG6B, RSL1D1, EIF2S2P3, DNAJC15, KRT18P36, PRCC, RP11-420K14.6,
DPEP3, CFL1P2, VPS26C, KRT18P17, NPM1P45, HDDC3, AC016577.1, DNMT3L, ATP5MC2P1, RP11-96O20.4, IFRD2, ORAI1, SNRPEP2, MRPL18, KRT18P41, VN1R87P, PARL, FLAD1, RP11-557J10.3, GUCY1A1, INTS12, SPCS2P4, PRSS57, IL5RA, PIGS,
RAB8A, TRPC6, RP11-343H5.4, RP11-265B8.5, CTC-493P15.2, GP1BB, MBOAT2, RPSAP53, KLHDC2, SLC47A2, EXOSC4, KRT18P65, UPRT, MYDGF, VTI1BP2, HENMT1, WDR37, RP11-265D19.6, ARL6IP4, CAPN11, CTDSPL, PDCL2, ASH2L, C1QBP, TRAT1,
RPS26P52, ZNF729, DUSP11, ELAC1, COMTD1, AP000620.1, ETFA, MFNG, RPS5P3, EIF2A, SLC18A2, COQ8B, ISOC1, MTMR2, ITGA2B, COX15, TMEM183A, CHP1, TSPAN32, RP11-80H5.5, DDI2, CAT, HNRNPA1P69, MTND1P8, RPL3,
KIAA1143, SVOPL, MAP3K8, DPY19L2, RP11-85G20.1, PRDX2P4, UTP23, VAMP8, NDUFB4P11, MECOM, RP1-102E24.9, DDX10P2, NLRP2, PCCB, HLA-DRB4, RP11-438L7.3, NAPRT, DDX11L5, COMMD7, RPS3, HNRNPA1P42, RPUSD3, AC006987.6, IMMTP1, ST3GAL6,
CASP9, GDF3, LBX2, SYS1, RP4-604A21.1, HACD4, RP11-798K23.5, DDX10, PARS2, CRHBP, KATNB1, SNAP23, RP11-420K14.3, EAPP, ACOT2, VSIG10, ZNF473, USP21, HLA-DRB7, RTP3, KLRG2, CTNNBL1, KHDC1L, EEF1GP8, TRIML1,
RAB37, MTCYBP19, PLD4, CYTL1, PIP4K2A, RPS6P25, NLRP2B, ZNF76, ACSS1, NANOGP8, SCT, NANOGP2, SSX2IP, GFOD1, CD34, DPF2, MRPS31, RP1-101G11.2, URGCP-MRPS24, RP11-397E7.2, IL9RP3, PPOX, WDR18, DUS3L, PSMB3P2,
HORMAD1, ULK3, SLC40A1, DPH2, CBY3, EEF1A1P20, CTB-47B8.5, FXN, ZNF593, C9orf43, WDR46, RPL29P22, PRSS21, CTD-2518G19.1, TFR2, CHD1L, PHKA2, KLF1, RP11-277E18.2, PNRC2, PYCR2, ZC3HAV1, AC009963.3, RP11-369K16.1, NFE2,
RP11-392P7.1, AMT, AC093616.4, RP11-247I13.3, HDAC10, HSPE1P4, LRRFIP2, NDC1, CTD-3092A11.1, SERPINB1, GCSAML, MRS2, DSN1, CFL1P5, SNRK, GATA1, GDE1, CNBP, SLC39A3, HNRNPA1P37, IDH2, MTCO1P24, WDR77, DAXX, DPPA2,
NCSTN, CPA3, RP11-449L13.2, RNF130, N4BP2L1, DAP3P2, KRT18P15, DPPA5, ZFP42, RP11-420K14.2, RP4-765C7.2, GAPDHP37, LRRC75A, KRT18P11, FGF16, AC079250.1, VENTX, RP11-471B18.1, GMEB1, AGAP6, VPS16, RPS4XP18, L3HYPDH, MAP3K5
